Organism: Homo sapiens
Source: ChIP-Atlas target genes
Method: ChIP-seq peaks within 1 kb of the transcription start site, averaged over public experiments; at most 1,000 genes are listed

Genes ranked by mean peak score (1000):
CTTN, SLC39A13, FGR, ZNF787, KAZALD1, PGK1, MTRNR2L8, MPC1, KMT5B, MAGEF1, PARP2, CLDND2, ZGPAT, ARFRP1, ANPEP, MTRNR2L2, UPF3A, KMT2A, ODAD1, ZBED4, ZNF627, C11orf24, C20orf203, AMD1, PLEC,
CDPF1, CNIH1, GP1BB, ESYT2, LATS2, RAB24, PRELID1, CDK19, EEF1AKMT2, HES1, SKI, PDAP1, BUD31, BIN2, FRA10AC1, JUND, NBEAL2, PCBP1, RIMBP3C, RIMBP3B, NOL4L, UBE2L3, ZNF341, FAM76B, CEP57,
ADNP, LNPEP, SDCCAG8, CEP170, TAGLN2, RIMBP3, NSFL1C, NEK3, PGP, FES, DPY19L4, RMND5B, CCDC13, CEBPG, ELF2, KBTBD2, SPCS1, GLT8D1, LRRC32, IL6R, NOTCH2NLA, HYLS1, CEP135, ANKRD13D, ZYG11B,
SYNRG, CARHSP1, FAM120B, UNC93B1, ARSG, PRDM10, SGK1, CHKA, MTMR12, RERE, MTG1, PARP1, MYL12B, WASL, PDLIM7, AP3M2, SLC50A1, RCN2, NCOA3, ZNFX1, PPP1R16B, FDX1, NFATC3, HHEX, TRAM2,
SLC33A2, ARID5A, RNF149, WDR1, HMGB1, SPAG4, KCTD6, PRRC2A, NAPEPLD, MSANTD2, BIRC2, QSER1, WAC, VPS37C, NTMT1, CMPK2, SH3BP1, PCMT1, MARCHF2, RAB11B, NLRX1, EEIG2, SETX, FMNL1, ADAM17,
TUBB4B, TRNT1, ATP9B, PYCR3, H2AZ2, PIKFYVE, ADIPOR2, CCAR2, PPIA, CFLAR, LUZP1, AVPI1, KEAP1, CHAMP1, BRWD1, SPNS2, ZNF25, AHCY, RAD23A, GEMIN7, UBC, ZC3H3, PPT1, GORASP2, RSAD1,
NCOA5, ITGB1BP1, CPSF3, REXO1, XPO6, MTCH1, NDFIP2, CKAP2, ZKSCAN2, DLC1, TEPSIN, NDUFAF8, TATDN2, MTMR4, TCF3, CCNJ, NOTCH2NLC, LOXL3, DOK1, SARAF, PIK3R2, ZCCHC3, NOTCH2, UBE2V1, GPR108,
SLC35E2A, GZF1, RMC1, GDI2, CAPNS1, GLS, ATAD2B, KRI1, NDUFS7, IL10RA, H3C15, H3C14, TOMM20L, MIB1, SPATC1L, MAF1, TRAM1, METTL8, DCAF17, NIPAL2, TACC1, TMEM64, THAP9, SEC31A, UBE2K,
RIC8A, BET1L, ENOSF1, TLNRD1, GRHL3, BTRC, SNX12, HERC3, NDRG1, RNF125, CPXM1, TBL3, NDUFAF6, RASAL2, NSMAF, PYURF, PIGY, ACSS2, PABPC1, EIF2D, ZMYM4, USP9X, EFCAB13, CYB561, LYL1,
CCNG2, TPCN1, DRC10, GSTP1, ANAPC11, ALYREF, PANX1, BCL2L1, FOCAD, EED, ZNF335, TOR1B, DYNLT2, KAT6B, ERMARD, P4HB, C6orf62, CALM1, SEPTIN7, SLC25A28, SEC14L1, PCIF1, GATAD2A, MARCHF7, NT5C,
TMEM123, F2RL3, RNF139, MARCHF3, KAT6A, HM13, LAMTOR1, CLTC, CD55, KMT2C, HENMT1, PPP2R5A, IL1RAP, VSIR, LEMD2, PDE7A, GPR62, ZFP69B, ME1, LAMP1, SYK, RNF169, H6PD, GUK1, COQ8A,
RDX, ZMYM5, ROBO3, PET117, KAT14, DLX1, RFX8, PPP1CC, B4GALT1, TYSND1, RASGRP2, PACS1, NPAS4, SRD5A3, RAB3D, PPRC1, LRRC37A3, ARL5A, CCDC88A, ANKRD39, YWHAG, TASOR, RHEB, MANBAL, GFUS,
ZNF76, EXOSC4, ASB1, RELT, COXFA4, STK10, RASSF5, MMAA, MICU2, DNM2, ASXL2, RCE1, MVB12A, RNF135, TNFRSF4, DDX59, CHST11, UBE2D3, BMP1, TK2, TIGD5, EEF1D, SMG5, DSTYK, PCYT1A,
CIC, SUCO, ZNF143, CDK13, ELK3, YPEL1, TRAF1, PPP3CC, FRYL, STX7, POLG, MYCBP2, SNAI1, CCDC7, PLEKHF2, MICOS10-NBL1, MICOS10, LOC100287896, LIPT2, GPCPD1, TSC22D2, NFYC, ABI1, YIF1A, SNAPC3,
RFX1, NOTCH2NLB, TMEM44, ZBTB44, FAF2, LRRC58, SNX19, RAB4B, SP7, NCOA7, MTMR9, DRAP1, C11orf68, FDFT1, USP4, PPP6R1, PGLS, TIGAR, ELOB, MED14, N4BP2, PJA2, PIM1, SLC9B2, RETREG2,
CNPPD1, AURKAIP1, ZSCAN32, ZNF174, PHIP, LMO7, ADSS2, PRKAG1, RPLP1, UBALD2, EIF2AK1, SOX12, NFKBIZ, MRTFA, ALG5, POR, RAB11FIP1, ZNF692, PPP4R3A, SIRT1, MYL5, ATP5ME, TMEM175, GAK, ZNF668,
ZNF646, NSUN6, TRIM13, B3GALT4, AZIN1, TTC36, TMEM25, MDM2, CTNNB1, METTL9, KLF13, SQLE, KCTD1, EIF4G1, TMEM160, SSX2IP, PRKCH, ZNF687, FBRSL1, PRKACA, LONP1, DDX6, CATSPERD, AHI1, RCN3,
GPBP1, FAM193A, SRRD, HPS4, SRCAP, LOC730183, H2AX, PRMT2IP, SPPL2B, SECISBP2, LSM7, UBA52, TXNDC11, CTBS, MANF, TMX4, C1orf53, ACAP2, NELFA, CHMP7, SYNJ1, KIFC2, ZFTRAF1, DSCC1, NBN,
C18orf32, AP5S1, KDSR, RPS19, PSIP1, IQGAP2, RAB5IF, ZNF623, ZNF554, SOD2, RCC1L, DENND6A, MRPL38, ERLIN1, DAZAP1, ZNHIT1, PLOD3, CLCC1, ST3GAL3, RASSF2, LPIN2, SP2, GTF2IRD2B, DEDD, GPAT3,
RCOR1, PTBP1, SLC35E2B, PEX7, EEPD1, SDE2, NOMO3, NOMO1, ZNF775, TRMT112, SCAND1, PRDX5, B3GALNT2, PHF12, ADAP1, RABGGTA, ETV6, CCPG1, PIERCE2, UBR4, SLC16A3, TPT1, CAMTA1, FGFBP3, EFNA3,
UBE2B, CDKL3, POFUT2, SRSF6, NBPF1, MXD4, KLLN, CSNK1G2, TP53RK, TMSB10, NARF, GOLPH3L, TAF1B, FNTA, XTBD1, CNOT1, NAA60, JUP, HS6ST1, TMEM106B, NRL, ZFP64, STARD3NL, TESMIN, HMGA1,
HELZ2, FRG1, ANO10, MEF2D, HIPK3, NIBAN1, SLC39A8, SH3BGRL3, GSK3B, DGAT1, TRAPPC8, PACSIN2, PANK1, LIMD2, UVRAG, RFC2, KATNBL1, ETV3, MEF2C, EIF5AL1, CNOT3, SFPQ, PRDM11, TBL2, SLTM,
CCZ1B, MACO1, GADD45GIP1, ZFAND2A, PPP5D1P, CALM3, TP53BP2, RAP2B, MARCHF5, MAP1LC3B, FBXO31, CPEB3, TMEM222, CIAO3, ATXN7L2, MICALL1, MATCAP2, CREM, ANLN, PURB, FAM8A1, SH3TC1, GTF2E2, R3HCC1, COG2,
TAS1R1, NOL9, MLX, USP49, HNRNPA3, HDDC2, USP48, TM2D2, FAM91A1, DPP9, ADAM9, PIK3CB, ZNF670, HNRNPR, STAT1, REX1BD, MRPL34, ZNF32, PCM1, ACTB, SUZ12, SLC35H1, POLDIP3, KCNAB2, SMIM12,
RBM15B, MCMBP, HEXB, ADPRS, RNF7, MPPE1, KDM3A, FBXO48, EPS8, DENND5A, APLF, LSM4, DYRK1A, PSMD3, POGK, MORF4L1, RGPD2, RGPD1, ZBTB11, TRPC4AP, DDHD1, PITRM1, ZNF326, SETD5, METTL26,
DENND4B, CGGBP1, CDIPT, CDC50A, PGM2, ARL5B, FBXW2, ACE, E2F3, DUSP22, OXSR1, LZTR1, ARID2, MTHFS, CEP68, WASF2, DHX9, MISO1, ARHGEF7, LDB1, ARHGAP35, PGBD2, BHLHE40, PKP4, CCDC148,
ZC3H6, CENPA, ZMAT3, ZFP69, SSBP2, PDIA6, SNX14, ZZZ3, SIRT4, AGO3, TM7SF3, CCNL1, PCMTD2, ATP2C1, TPM1, SRSF2, MFSD11, DNAJB2, COQ2, YBX1, PTGR3, TUBGCP3, TSHZ1, JMJD1C, SRSF5,
ZNF84, GET4, PPP6R3, MAD1L1, BZW1, TPGS2, CHD1L, SEH1L, PPP1CB, GBE1, FBXL13, ARMC10, SERP1, KHSRP, EIF2A, DENND2D, ZNF558, PARN, NECTIN1, PREX1, FKBP1A, SH2B3, U2AF2, POMZP3, ITPR2,
CLN5, UBQLN1, SIRT5, VPS37A, FAF1, CNOT7, RCOR3, UBE2V2, PWWP2A, MAPK14, PRKAB2, ME3, H2BC21, H2AC20, GNAI2, MSL2, MALT1, LRRC8D, LEPROTL1, IDI1, FAM234A, MEMO1, VTA1, NMBR, FILIP1L,
TES, TBKBP1, RPP38, PDE4D, RNF19B, ADK, ABHD14B, ABHD14A-ACY1, ABHD14A, TEX22, MAPK1IP1L, GNAS, TMEM181, UCKL1, P2RY2, EIF1, MON2, H3-3B, PI16, CHKB, SKIL, PRKAA1, PGS1, DHCR7, USPL1,
ZNF438, CCDC9, NOMO2, NKIRAS1, RIPK2, INTS1, HNRNPL, FCHSD2, WASF1, IGFBP7, GALNT7, CDC40, VPS37B, PKIG, PALS1, RNF19A, ALG9, MTDH, METTL21A, CCDC117, ATG16L2, ZDHHC24, RPL14, HIBADH, DCXR,
CD99, ACTN3, TDP1, TBCA, DESI2, ARL2BP, ANKAR, RBM6, RAB33B, RASSF7, RAD23B, LMNTD2, CCDC112, SNX3, KCTD2, GTPBP3, DOCK8, DCAF1, BCL3, ATP5PD, PTEN, CRKL, FTH1, RNPS1, NPC1,
ZNF48, SESN3, YIPF4, MRPS26, BCOR, MYO15B, KDM1A, ITGA6, FNDC3A, DDX50, THAP12, SCYL3, NDST2, GVQW3, DOCK2, YWHAZ, MAP3K14, GGA2, CELF1, RAD21, RNF38, VPS28, RAD9A, EIF5, CERS5,
ARHGEF1, ZNF517, SMG6, RUBCN, PIBF1, DIS3, ARMH3, TSEN15, S1PR4, MCM7, AP4M1, HGH1, TNIP1, BAZ1B, ELMOD2, CIRBP, OSGIN2, ITSN2, SLC45A4, TFRC, SHLD2, RBX1, PRR14, NAPB, GLUD1,
CNNM2, ACBD6, TMEM259, LRP6, RBM14-RBM4, RBM14, DSE, ARF4, SMARCA5, ADCK5, CSNK1D, CDKN1A, YWHAQ, PPIB, ZFYVE9, CPNE1, ZNF511, ZNF202, TUBGCP2, SMARCC1, PLPP5, PLEKHG3, DMXL1, STK38L, PTPN9,
MRPL40, HIRA, GCLC, EPC1, SAXO1, RRAGA, GDI1, COMT, ABHD5, ZDHHC14, PPP2CA, YEATS2, UBE2S, SEMA7A, FBXO4, EIF2S2, STK24, PAM, LY75-CD302, LY75, LCE3A, FOSL2, ZNF688, SRXN1, LATS1,
FBXO5, AP2A2, XRN2, STK4, MOB3A, IZUMO4, DUSP2, CPSF1, ZDHHC4, SERBP1, NIP7, COG8, CASC3, BMAL1, RUNX1, NCBP2AS2, NCBP2, GALNT1, ARHGAP19, MROH1, GINS4, WASHC1, SLC39A10, YTHDF2, KIF17,
TTLL3, NLE1, AK3, LSM2, EGR1, ALKBH7, PPA2, DEPTOR, ZNF507, ZNF428, SLC27A1, HERC6, SEC22C, EIF4ENIF1, CD109, ANP32E, FUT4, FBH1, ANKRD16, RABIF, IDE, ZNF414, PFDN4, EEF2, ZNF280D,
GHITM, SYPL1, CCDC102A, SLC25A12, MYL12A, RRP1, FBXW4, UBFD1, PUSL1, EARS2, ACAP3, WDR37, SMARCE1, SLX1B, SLX1A, H3-3A, DPP3, BOLA2, NUDT19, MLXIP, SNAP29, PRR5, PI4KA, JAK2, JAG1,
CATSPERE, SEPTIN9, ZHX1-C8orf76, ZHX1, VPS16, TMEM80, PCED1A, DEAF1, CBFA2T3, BRAF, IQSEC3, DCK, BBS2, ZNF324B, ZFP62, CTDSP1, RPAP3, PPP2R2A, SS18L2, SRSF10, RPL37A, PNRC1, PLAGL1, NEIL2, ZBTB25

Factor: MYH11 (myosin heavy chain 11)
